# Developmental dysplasia of hip

Organism: Homo sapiens
Source: Enrichr library Rare Diseases AutoRIF ARCHS4 Predictions
Set type: genes associated with a disease
Resource: https://amp.pharm.mssm.edu/geneshot/

Genes (200):
APH1A, ISY1-RAB43, COL5A1, ANKRD52, APLP2, WDR81, KIF1C, ANAPC2, TGFBR2, SCAF1, ITGB1, DVL3, NDST1, SLC39A14, FURIN, MYH9, CDC42EP1, MINK1, FLNA, RAD23B, TTYH3, LRRC59, SELENON, NPLOC4, MGAT1,
LRP10, SMG5, SEC61A1, ADGRA2, ZC3H7B, INPPL1, HEG1, SLC16A3, TM9SF4, NCOR2, BLTP2, H6PD, UBR4, MYOF, ACTN4, PICALM, GANAB, SLC12A4, INF2, SLC38A10, RAB35, POFUT2, KHNYN, INTS1, PTPN23,
MYO9B, SZRD1, LRP5, NOTCH2, MRC2, COPG1, TNS3, RAB11FIP5, TAOK2, NUCB1, EFEMP2, SERPINH1, TFE3, OSMR, PHRF1, CTDSP2, PLXNB2, SH3BP5L, POR, LAMB2, MYO1C, NFE2L1, GAK, P4HB, ZDHHC5,
ABCC1, MAN1B1, CAPNS1, PRKACA, ABL1, PACSIN2, SNX9, TLN1, RRBP1, GAA, PXDC1, ANO6, CKAP4, TPCN1, PLEKHM2, TMBIM1, CDC42BPB, SURF4, CNOT12, NID1, NOMO2, TPD52L2, RXRA, RUSF1, TPM4,
OGFR, ARHGEF11, GCN1, ACIN1, ALDH4A1, CARM1, TRAM2, ATRN, PNPLA6, KDM5C, FAM120A, ABCD1, UPF1, AKT1, LMNA, CALR, ARHGEF2, SLC39A7, RAB5C, TGOLN2, TMEM214, C1R, IL13RA1, MAPKAPK2, IGF2R,
SUPT6H, LRP1, TMEM127, CTNNA1, DAG1, ZSWIM8, LAMP1, CRTAP, PTK7, NAGLU, NOMO1, NIBAN2, ERF, ITGB5, C4A, PLOD3, ECE1, GALNT2, SLC4A2, MMP14, PIEZO1, CHPF, CENPB, DNM2, SDF4,
SHC1, CHPF2, PLOD1, WDR1, HDLBP, TMEM63B, CLPTM1, PRRC2A, MOGS, GPR107, COL18A1, TBC1D2B, TBC1D9B, SEPTIN9, FLII, BAG6, FNDC3B, KIRREL1, LAMB1, ERGIC1, CIC, GBF1, CD151, AKT1S1, FSTL1,
NOP9, MGAT4B, AP3D1, SBNO2, PBX2, PLCB3, FKBP10, PRKCSH, TNFRSF1A, SEC16A, COL16A1, TIMP2, LASP1, CERS2, EIF4G1, SNX33, DLST, LAMC1, CYFIP1, GRINA, SH3PXD2A, PPP1R12C, C1S, ARFGAP1, ACTN1
